Organism: Rattus norvegicus
Source: Rat Genome Database disease ontology annotations
Evidence codes: IEP expression pattern; ISO sequence orthology

Genes annotated directly (11):
- Pepd (peptidase D): ISO from CTD PMID:16470701
- Ngf (nerve growth factor): ISO from CTD PMID:24244623
- Lama3 (laminin subunit alpha 3): ISO from CTD PMID:12915477
- Fgf2 (fibroblast growth factor 2): ISO PMID:19638336
- Pdgfra (platelet derived growth factor receptor alpha): IEP PMID:16383039
- Mmp9 (matrix metallopeptidase 9): susceptibility, ISO PMID:21455563
- Pdgfa (platelet derived growth factor subunit A): IEP PMID:16383039
- Icam1 (intercellular adhesion molecule 1): ISO PMID:8099861
- Itgb2 (integrin subunit beta 2): ISO from CTD PMID:9653089
- Plcb3 (phospholipase C beta 3): ISO PMID:10669417
- Gnaq (G protein subunit alpha q): ISO from ClinVar PMID:23656586

Further genes annotated to more specific terms (37):
Mc4r Mir17 Fgfr2 Itgam Mmp2 Hspa1b Mir21 Esr2 Ager Nod2 Slc11a1 Il15 Notch1 Ptx3 Nlrp3 Il2ra Masp2 Il10 Gja1 Hfe Crp Hif1a Vegfa Pstpip1 Tlr4
Mbl2 H19 Mefv Adipoq Igf1 Cxcl10 Plat Hspa1a Lepr Il1b Mir210 Kdr

Disease: chronic ulcer of skin
An ULCER of the skin and underlying tissues.
Identifier: DOID:8549
Synonyms: callous ulcer; indolent ulcer; skin ulcer; skin ulcers
Parent terms: is a skin disease; is a Ulcer
Child terms with annotated genes: Buruli ulcer disease (1); ulcer of lower limbs (25); pyoderma gangrenosum (10); decubitus ulcer (5)
